AKT1 (Homo sapiens): relations recorded in MSigDB transcription factor motif sets

AKT1 has its expression controlled by PAX4; REPIN1; STAT5B.